# actin binding

Organism: Arabidopsis thaliana
Source: Gene Ontology annotations
Aspect: molecular function
Evidence codes: IBA biological aspect of ancestor; IDA direct assay; IEA electronic annotation; ISS sequence or structural similarity; TAS traceable author statement

Binding to monomeric or multimeric forms of actin, including actin filaments.

Genes annotated directly (32):
- ADF1 (actin depolymerizing factor 1): enables, TAS PMID:11025548; IEA
- ADF10 (actin depolymerizing factor 10): enables, IDA PMID:29061882; IEA
- AFH1 (formin homology 1): enables, IEA; ISS PMID:12417149; ISS PMID:15256004
- AFH14 (Formin Homology 14): enables, ISS PMID:12417149; ISS PMID:15256004
- AT1G42980 (Actin-binding FH2 (formin homology 2) family protein): enables, ISS PMID:12417149; ISS PMID:15256004
- AT1G54385 (ARM repeat superfamily protein): enables, IDA PMID:24891605
- AT1G59910 (Actin-binding FH2 (formin homology 2) family protein): enables, IEA; ISS PMID:12417149; ISS PMID:15256004
- AT2G25050 (actin-binding FH2 (formin 2) family protein): enables, ISS PMID:12417149; ISS PMID:15256004
- AT2G40820 (stomatal closure actin-binding-like protein): enables, IEA; IBA
- AT2G43800 (Actin-binding FH2 (formin homology 2) family protein): enables, IEA; ISS PMID:12417149; ISS PMID:15256004
- AT3G05470 (Actin-binding FH2 (formin homology 2) family protein): enables, IEA; ISS PMID:12417149; ISS PMID:15256004
- AT3G07540 (Actin-binding FH2 (formin homology 2) family protein): enables, IEA; ISS PMID:12417149; ISS PMID:15256004
- AT3G32400 (Actin-binding FH2/DRF autoregulatory protein): enables, ISS PMID:12417149; ISS PMID:15256004
- AT3G56480 (myosin heavy chain-like protein): enables, IEA; IBA
- AT5G07650 (Actin-binding FH2 protein): enables, ISS PMID:12417149; ISS PMID:15256004
- AT5G07760 (formin homology 2 domain-containing protein / FH2 domain-containing protein): enables, ISS PMID:12417149; ISS PMID:15256004
- AT5G07770 (Actin-binding FH2 protein): enables, ISS PMID:12417149; ISS PMID:15256004
- AT5G48360 (Actin-binding FH2 (formin homology 2) family protein): enables, IEA; ISS PMID:12417149; ISS PMID:15256004
- AT5G58160 (actin binding protein): enables, ISS PMID:12417149; ISS PMID:15256004
- CAP1 (cyclase associated protein 1): enables, IDA PMID:11826305; IEA; IBA
- CRK: enables, TAS PMID:12783786
- ERD10 (Dehydrin family protein): enables, IDA PMID:17010111
- FH19 (Actin-binding FH2 (formin homology 2) family protein): enables, ISS PMID:12417149; ISS PMID:15256004
- FH3 (formin 3): enables, IDA PMID:20023198; IEA; ISS PMID:12417149; ISS PMID:15256004
- FH4 (formin homologue 4): enables, IEA; ISS PMID:12417149; ISS PMID:15256004
- Fh5 (formin homology5): enables, IEA; ISS PMID:12417149; ISS PMID:15256004; ISS PMID:15765105
- FH6 (formin homolog 6): enables, IEA; ISS PMID:12417149; ISS PMID:15256004
- FH8 (formin 8): enables, IEA; ISS PMID:12417149; ISS PMID:15256004
- MRH2 (Armadillo/beta-catenin repeat family protein / kinesin motor family protein): enables, IDA PMID:17957256
- SCAB1 (plectin-like protein): enables, IDA PMID:21719691; IEA; IBA
- VCL1 (vacuoleless1 (VCL1)): enables, IBA
- VLN1 (villin-like 1): enables, IDA PMID:10631247; IEA

Genes annotated directly: enables, IEA (42):
ADF11, ADF2, ADF3, ADF4, ADF5, ADF6, ADF7, ADF8, ADF9, AT1G48405, AT1G58215, AT1G64330, AT2G01330, AT3G17680, AT3G18060, AT3G25493, AT3G45990, AT4G19400, CIP1, CPB, NET1A, NET1B, NET1C, NET1D, NET2B,
NET2C, NET2D, NET3A, NET3B, NET3C, NET4A, NET4B, PFN2, PRF1, PRF3, PRF4, PRF5, SCAR2, VLN2, VLN3, VLN4, VLN5

Further genes annotated to more specific terms (35):
- FIM1 (fimbrin 1)
- PLIM2a (GATA type zinc finger transcription factor family protein)
- VAB2 (ATPase, V1 complex, subunit B protein)
- AT3G28630 (actin cross-linking protein, putative (DUF569))
- AT2G34150 (SCAR family protein)
- DIS2 (Arp2/3 complex, 34 kD subunit p34-Arc)
- WLIM2b (GATA type zinc finger transcription factor family protein)
- DIS1 (Actin-like ATPase superfamily protein)
- CPA (Subunits of heterodimeric actin filament capping protein Capz superfamily)
- ANN5 (annexin 5)
- VAB1 (ATPase, V1 complex, subunit B protein)
- VAB3 (ATPase, V1 complex, subunit B protein)
- PLIM2c (GATA type zinc finger transcription factor family protein)
- AT2G47500 (P-loop nucleoside triphosphate hydrolases superfamily protein with CH (Calponin Homology) domain-containing protein)
- AT5G64180 (tropomyosin)
- FIM5 (fimbrin-like protein 2)
- PIP5K1 (phosphatidylinositol-4-phosphate 5-kinase 1)
- arpc2b (actin-related protein C2B)
- ZWI (kinesin-like calmodulin-binding protein (ZWICHEL))
- WLIM1 (GATA type zinc finger transcription factor family protein)
- XIB (myosin XI B)
- ARP2 (actin related protein 2)
- PLIM2b (GATA type zinc finger transcription factor family protein)
- AT5G55400 (Actin binding Calponin homology (CH) domain-containing protein)
- ATK4 (kinesin 4)
- ATPI4K ALPHA (Phosphatidylinositol 3- and 4-kinase family protein)
- GEX2 (gamete expressed 2)
- ARPC4 (binding protein)
- WLIM2a (GATA type zinc finger transcription factor family protein)
- AT1G58070 (WEB family protein)
- AT1G64500 (Glutaredoxin family protein)
- AT5G48460 (Actin binding Calponin homology (CH) domain-containing protein)
- CHUP1 (Hydroxyproline-rich glycoprotein family protein)
- AT2G04750 (Actin binding Calponin homology (CH) domain-containing protein)
- ARPC3 (actin-related protein C3)

Identifier: GO:0003779
Parent terms: is a cytoskeletal protein binding
Child terms with annotated genes: actin monomer binding (7); actin filament binding (75)
